# Cardiac Edema MP:0012270

Organism: Mus musculus
Source: Enrichr library MGI Mammalian Phenotype Level 4 2024
Set type: genes associated with a phenotype
Resource: http://www.informatics.jax.org/

Genes (12):
- Ift46 (intraflagellar transport 46)
- Map3k20 (mitogen-activated protein kinase kinase kinase 20)
- Ift54 (intraflagellar transport 54)
- Clu (clusterin)
- Myocd (myocardin)
- Rdh10 (retinol dehydrogenase 10 (all-trans))
- Ift38 (intraflagellar transport 38)
- Pnpla2 (patatin-like phospholipase domain containing 2)
- Set (SET nuclear proto-oncogene)
- Abi1 (abl interactor 1)
- Ptprb (protein tyrosine phosphatase receptor type B)
- Dync2i1 (dynein 2 intermediate chain 1)
